# Microglial cell, Spinal cord

Organism: Homo sapiens
Source: CellMarker 2.0
Tissue: Spinal cord
Condition: normal

Marker genes (2):
- PTPRC (protein tyrosine phosphatase receptor type C): experiment (PMID 34605607)
- CSF3R (colony stimulating factor 3 receptor): experiment (PMID 34605607)

Cell Ontology: CL:0000129
Papers: Single-cell analysis reveals dynamic changes of neural cells in developing human spinal cord. EMBO reports 2021 (PMID 34605607)
